Set: SC-50 (RB1)
Species: Homo sapiens
Database: Harmonizome dataset NURSA Protein Complexes
Set type: protein complex
Association: protein-protein complex associations by identification of protein in complex recovered using IP-MS
Measurement: protein complex by immuno-precipitation followed by mass spectrometry

Genes (166):
RAVER1, H1-10, EXOSC6, SEPTIN9, RPS8, ACTR5, PGAM5, TRIP13, RPA2, SNU13, GTF2I, SMARCC2, NOP56, EXOSC10, PLEC, ECI1, TUBA1C, RBM15, HSP90AB1, NOP58, SRP14, LMNA, TBL1Y, POLD3, DPF2,
HSPA8, TBL3, NADK, TCP1, NCOR2, NLRP13, CCAR2, EP400, RBM39, ALYREF, BORCS6, RFC3, ANKRD62, RPL4, CCT4, RAD21, PAPLN, DMAP1, TOP2B, RFC2, WDR36, ACTL6A, RPL12, ANKZF1, ACTG1,
EEF1A2, HSPA5, EXOSC4, INO80E, TUBB, RFC5, HSPA6, ANKRD11, EXOSC7, HNRNPK, ZFC3H1, RPS3A, HSPB1, HSPA1L, PCBP3, ZNF233, LOC100129098, NUCLEOLIN, MAD1L1, GCN1, TCOF1, CFTR, CDC5L, PDZD8, REV3L,
DDX17, AADAT, GPS2, FUBP1, CTTNBP2, HNRNPR, RPLP2, PTBP1, WDFY1, KHDRBS1, TRRAP, VIM, SNRNP200, QKI, HSPA2, HSPA4L, RPS3, NPM1, INTS6L, MATR3, HNRNPU, RPA1, MKI67, DKC1, POLDIP3,
CCT5, TUBA4A, MTREX, EXOSC1, HSPA1B, TARDBP, RAB3GAP1, LOC100130283, EXOSC3, VPS72, CLIP1, RUVBL2, TUBB2A, PCBP1, YWHAG, EXOSC5, NCOR1, MYH9, EIF4A2, TUBA3E, ACTG2, GABRA2, RPL8, EPM2A, DDX5,
APLP2, RB1, DNM1L, TOP2A, NUMA1, NFRKB, WDCP, RPL7, ANKRD12, TUBB6, GNGT1, RPL13, HSPD1, EXOSC2, HEPHL1, RUVBL1, PCBP2, SMARCE1, EXOSC8, SPACA7, E2F1, HDAC3, EXOSC9, RPL11, NAT10,
TUBB4B, DDX21, EEF1A1, TBL1XR1, TBL1X, HSP90AA1, SMC1A, EPRS1, HNRNPM, DDX3Y, AIP, DCD, PSMB3, CCT8, RPLP0, DDX39A
